# pro-B cell differentiation (GO:0002328)

Organism: Mus musculus
Source: miEAA, GO Annotations indirect mature

microRNAs (12):
mmu-miR-129-5p, mmu-miR-132-3p, mmu-miR-29b-1-5p, mmu-miR-686, mmu-miR-30e-5p, mmu-miR-340-5p, mmu-miR-328-3p, mmu-miR-9-5p, mmu-miR-362-5p, mmu-miR-324-3p, mmu-miR-122-5p, mmu-miR-34b-5p
